beta-N-acetylhexosaminidase complex
Rattus norvegicus, Gene Ontology annotations

A protein complex which is capable of beta-N-acetylhexosaminidase activity.

Identifier: GO:1905379
Parent terms: is a catalytic complex
Aspect: cellular component
Evidence codes: IEA electronic annotation; ISO sequence orthology

Genes annotated directly (2):
- Hexa (hexosaminidase subunit alpha): part of, ISO
- Hexb (hexosaminidase subunit beta): part of, IEA; ISO
